Gene set: PMC6503873-aging-11-101904-s002.xlsx-Y Vs O ECC-Unique Elderly Up-Regulated
Species: Homo sapiens
Database: Enrichr library Rummagene signatures
Study: PMC6503873
Set type: gene sets mined from supplementary tables of open-access papers
Resource: https://rummagene.com/

Labelled up (149):
ABCC1, ABHD3, ACSS3, ADGRL4, ANXA3, APBB2, ARHGEF15, ARHGEF2, ARL5B, ARMCX4, ASAP1, ATP2B4, BBS5, BCL2L11, BTG1, CAMSAP2, CCNL1, CDK17, CDR2, CHD1, CNN1, CNOT9, COBLL1, COL5A3, CPED1,
CPT1A, CYFIP1, DDAH1, DDX17, DDX3Y, DLC1, DSEL, DUSP6, ELOVL5, EOGT, EVA1B, EWSR1, FABP4, FAM13A, FBXO10, FBXO3, FEM1B, FHL2, FLRT2, FST, FUS, G2E3, GBP1, GBP2, GBP3,
GOLIM4, GUCY1B1, HNRNPH1, HOOK3, ICAM1, IFITM2, IFITM3, IFNGR1, IL15RA, IL18, IRF2BPL, ITPKB, ITSN2, JAG1, KLF11, LIPE, LITAF, LPCAT3, LPP, LRATD2, LRRC32, LYPLAL1, MAP3K9, MAP4K3, MAPK1IP1L,
MDM2, MGAT3, MTERF2, MYO10, MYO1E, NAB1, NID2, NKRF, NMT2, NRP1, NSMCE4A, NT5C2, OAF, OGT, PAQR9, PDGFB, PES1, PHLDA1, PHLDB2, PICALM, PITPNB, PITX1, PLCXD1, PLEKHO2, PLOD2,
POU2F1, PPARGC1B, PPP1R16B, PRAG1, PTBP3, PTGER4, PTPN3, PXDN, RAP1B, RAP1BL, RBPMS, RIPOR2, RNF146, RNF38, RNFT1, ROBO4, RSPO3, RUNX1, SFPQ, SLC30A7, SLC4A7, SMURF2, SPRED1, SRSF5, ST3GAL6,
STARD13, STOM, STX12, TANC1, TEK, THBS1, TJP1, TM4SF1, TMED5, TMEM168, TNC, TRAF1, TRMT11, TSNAX, TSPAN15, URGCP, WARS1, YES1, ZDHHC17, ZDHHC18, ZFC3H1, ZFP36L1, ZNF532, ZNF608
